Hematopoietic stem cell, Embryonic brain
Mus musculus, CellMarker 2.0

Cell Ontology: CL:0000037
Papers: De novo generation of macrophage from placenta-derived hemogenic endothelium. Developmental cell 2021 (PMID 34197725)
Tissue: Embryonic brain
Condition: normal

Marker genes (3):
- Cd27 (CD27 antigen): experiment (PMID 34197725)
- Cd34 (CD34 antigen): experiment (PMID 34197725)
- Kit (Kit proto-oncogene receptor tyrosine kinase): experiment (PMID 34197725)
